Organism: Caenorhabditis elegans
Source: WormEnrichr library GO Biological Process AutoRIF
Set type: genes linked to the term through PubMed papers that mention both

Genes (45):
- sek-3 (mitogen-activated protein kinase kinase)
- rab-7 (Ras-related protein Rab-7a)
- wah-1 (Pyr_redox_2 domain-containing protein)
- unc-52 (Basement membrane proteoglycan;Basement membrane-specific heparan sulfate proteoglycan core protein;Ig-like domain-containing protein)
- unc-51 (Serine/threonine-protein kinase unc-51)
- cps-6 (Endonuclease G, mitochondrial)
- gem-1 (MFS domain-containing protein)
- lgg-1 (Protein lgg-1)
- gop-3 (SAM50-like protein gop-3)
- ced-9 (Apoptosis regulator ced-9)
- xpa-1 (XPA C-terminal domain-containing protein)
- dnj-27 (DnaJ homolog subfamily C member 10;Thioredoxin domain-containing protein)
- ubq-1 (Ubiquitin-related)
- sqst-1 (ZZ-type domain-containing protein)
- mev-1 (Succinate dehydrogenase cytochrome b560 subunit, mitochondrial)
- xbp-1 (X-box-binding protein 1)
- bec-1 (Beclin homolog)
- crn-1 (Flap endonuclease 1)
- rab-5 (small monomeric GTPase)
- hsp-90 (Heat shock protein 90)
- atg-9 (Autophagy-related protein 9)
- hif-1 (Hypoxia-inducible factor 1;PAS domain-containing protein)
- atfs-1 (Stress activated transcription factor atfs-1)
- let-2 (Collagen alpha-2(IV) chain)
- lig-4 (DNA ligase IV)
- ced-3 (Cell death protein 3 subunit p17)
- dlk-1 (Mitogen-activated protein kinase kinase kinase dlk-1)
- daf-2 (Insulin-like receptor subunit beta;Protein kinase domain-containing protein;receptor protein-tyrosine kinase)
- sir-2.1 (NAD-dependent protein deacetylase sir-2.1)
- pmk-3 (Mitogen-activated protein kinase pmk-3;mitogen-activated protein kinase)
- skn-1 (BZIP domain-containing protein;Protein skinhead-1)
- pdr-1 (E3 ubiquitin-protein ligase parkin;RBR-type E3 ubiquitin transferase;Ubiquitin-like domain-containing protein)
- ced-4 (Cell death protein 4)
- daf-16 (Forkhead box protein O)
- unc-105 (Degenerin-like protein unc-105)
- egl-1 (Programmed cell death activator egl-1)
- epg-7 (Autophagy-related protein 11 C-terminal domain-containing protein)
- eat-3 (Dynamin-like GTPase OPA1, mitochondrial)
- lgg-2 (Protein lgg;Protein lgg-2)
- slcr-46.3 (Proton-coupled folate transporter)
- gbf-1 (Golgi-specific brefeldin A-resistance guanine nucleotide exchange factor 1 homolog)
- unc-97 (LIM domain-containing protein unc-97)
- fzo-1 (Transmembrane GTPase fzo-1)
- clp-9 (Calpain catalytic domain-containing protein;RanBP2-type domain-containing protein)
- mce-1 (Methylmalonyl-CoA epimerase, mitochondrial)

Gene set: autophagy of mitochondrion (GO:0000422)
